negative regulation of complement activation
Homo sapiens, Harmonizome dataset GO Biological Process Annotations 2025

Any process that stops, prevents, or reduces the frequency, rate or extent of complement activation. (Gene Ontology, GO_0045916)

Link: http://amigo.geneontology.org/amigo/term/GO:0045916
Set type: biological process
Association: gene-biological process associations from curated gene annotations
Measurement: association by literature curation

Genes (13):
- A2M (alpha-2-macroglobulin)
- C4BPB (complement component 4 binding protein beta)
- SERPING1 (serpin family G member 1)
- CR1 (complement C3b/C4b receptor 1 (Knops blood group))
- C4BPA (complement component 4 binding protein alpha)
- MASP1 (MBL associated serine protease 1)
- SUSD4 (sushi domain containing 4)
- CR1L (complement C3b/C4b receptor 1 like)
- CD55 (CD55 molecule (Cromer blood group))
- CD59 (CD59 molecule (CD59 blood group))
- VSIG4 (V-set and immunoglobulin domain containing 4)
- CR2 (complement C3d receptor 2)
- CD46 (CD46 molecule)
